Gene-disease associations from all sources, text mining included, DisGeNET
Organism: Homo sapiens
Each line gives the genes, then the name.

C5 -> Gonococcal arthritis dermatitis syndrome
GSS, CCL18, CUL9 -> Gonococcal urethritis
SLC25A24 -> Gorlin Chaudhry Moss syndrome
SMUG1 -> Gossypiboma
IL1B, BCKDHA, NLRP3, TRPV1 -> Gout attack
IL1B, CRP, WDHD1, NLRP3 -> Gout flare
HPRT1, ALDH16A1, APRT -> Gout, HPRT-Related
ICAM1, PLA2G1B, YWHAZ, NLRP3, PLB1 -> Gouty nephropathy
FAM111A -> Gracile bone dysplasia
HOXB9, ABCB1 -> Grade 1 Colon Adenocarcinoma
SATB2 -> Grade 2 Colon Adenocarcinoma
MIR182 -> Grade 2 Colorectal Adenocarcinoma
AAMP, ABCB1, ABCA5 -> Grade 3 Colon Adenocarcinoma
MLH1, RARRES1, GPRC5A, MED15 -> Grade 3 Colorectal Adenocarcinoma
MMP1, MMP3, MMP14 -> Grade 3 Invasive Breast Carcinoma
CD99 -> Grade 3 Teratoma
ABCB1 -> Grade II Chondrosarcoma
JAK1, STAT3, VEGFA -> Grade II Meningioma
ESR1, PTGS2, RACGAP1, NDRG2 -> Grade III Meningioma
NT5E -> Gradenigo Syndrome
PLAU, EGR1 -> Graft Occlusion, Vascular
AFP -> Graft ischaemia
FN1, IL1B, IL23A -> Graft versus host disease in skin
HLA-DRA -> Graham Little Piccardi Lassueur syndrome
IRAK2, TLR2, TLR4, LATS2, PIEZO2 -> Gram positive sepsis
ACE, MBL2, SIRT1 -> Gram-positive bacteremia
PCSK9 -> Gram-positive septic shock
LRP2, MCF2L -> Grand mal status epilepticus, refractory
DLX4, EIF4EBP1, CGAS -> Grandiose delusions
NKX2-1, TTF1 -> Granular Cell Tumor of the Neurohypophysis
NKX2-1, TTF1 -> Granular cell tumor of the sellar region
CLN6, DNAJC5 -> Granular osmiophilic deposits (GROD) in cells
ALK, APOC4, ZNF428, APOC4-APOC2 -> Granulocyte Colony Stimulating Factor Measurement
BCR, EPO, KLRB1, THBD, LAP -> Granulocytic hyperplasia
CSF2 -> Granulocytopenia severe
HYOU1 -> Granulocytopenia with Immunoglobulin Abnormality
TLR9 -> Granuloma, Foreign-Body
GER -> Granuloma, Laryngeal
WG -> Granuloma, Lethal Midline
ALK, RANBP2 -> Granuloma, Plasma Cell
